Organism: Homo sapiens
Source: Enrichr library Allen Brain Atlas 10x scRNA 2021
Set type: marker genes of a cell type
Resource: https://portal.brain-map.org/

Up-regulated or higher (43):
- ABCB1 (ATP binding cassette subfamily B member 1)
- ACVR1 (activin A receptor type 1)
- B2M (beta-2-microglobulin)
- BSG (basigin (Ok blood group))
- CFLAR (CASP8 and FADD like apoptosis regulator)
- COBLL1 (cordon-bleu WH2 repeat protein like 1)
- CYYR1 (cysteine and tyrosine rich 1)
- DDX17 (DEAD-box helicase 17)
- DDX5 (DEAD-box helicase 5)
- EGFL7 (EGF like domain multiple 7)
- ELOVL7 (ELOVL fatty acid elongase 7)
- ESYT2 (extended synaptotagmin 2)
- FLT1 (fms related receptor tyrosine kinase 1)
- FN1 (fibronectin 1)
- GPCPD1 (glycerophosphocholine phosphodiesterase 1)
- HEG1 (heart development protein with EGF like domains 1)
- HERC2P2 (HERC2 pseudogene 2)
- HERC2P3 (HERC2 pseudogene 3)
- HERC2P9 (HERC2 pseudogene 9)
- HERPUD1 (homocysteine inducible ER protein with ubiquitin like domain 1)
- HSPA1A (heat shock protein family A (Hsp70) member 1A)
- ITGA6 (integrin subunit alpha 6)
- LEPR (leptin receptor)
- MECOM (MDS1 and EVI1 complex locus)
- NET1 (neuroepithelial cell transforming 1)
- NPIPB4 (nuclear pore complex interacting protein family member B4)
- NXN (nucleoredoxin)
- PODXL (podocalyxin like)
- PTPRB (protein tyrosine phosphatase receptor type B)
- PTPRG (protein tyrosine phosphatase receptor type G)
- RBMS2 (RNA binding motif single stranded interacting protein 2)
- SDCBP (syndecan binding protein)
- SERPINB6 (serpin family B member 6)
- SLC39A10 (solute carrier family 39 member 10)
- SLC7A1 (solute carrier family 7 member 1)
- SLC7A5 (solute carrier family 7 member 5)
- SPTBN1 (spectrin beta, non-erythrocytic 1)
- ST6GALNAC3 (ST6 N-acetylgalactosaminide alpha-2,6-sialyltransferase 3)
- ST8SIA6 (ST8 alpha-N-acetyl-neuraminide alpha-2,8-sialyltransferase 6)
- SYNE2 (spectrin repeat containing nuclear envelope protein 2)
- TBC1D4 (TBC1 domain family member 4)
- THSD4 (thrombospondin type 1 domain containing 4)
- YES1 (YES proto-oncogene 1, Src family tyrosine kinase)

Down-regulated or lower (703):
AAK1, ABHD2, ABI1, ACAP2, ACER3, ACSL3, ACTR2, ADD1, ADGRL3, ADK, ADNP, AFDN, AFF4, AFTPH, AGAP1, AGO3, AGTPBP1, AKAP9, AMBRA1, ANKH, ANKIB1, ANKRD10, ANKRD11, ANKRD12, ANKRD17,
ANKRD28, ANKRD36C, ANO10, AOPEP, APC, APLP2, APOO, APP, ARB2A, ARFGEF1, ARFGEF2, ARFGEF3, ARGLU1, ARHGAP21, ARHGAP26, ARHGAP32, ARHGEF12, ARHGEF7, ARID1A, ARID1B, ARID4A, ARID4B, ARIH1, ARMC8, ARMCX4,
ARNT2, ASCC3, ASH1L, ATAD2B, ATE1, ATF2, ATF6, ATF7IP, ATG7, ATP13A3, ATP1A1, ATP1B1, ATP2B1, ATP2C1, ATP9A, ATP9B, ATRX, ATXN1, ATXN10, ATXN2, AUH, AUTS2, AVL9, BABAM2, BASP1,
BCAS3, BCLAF1, BDP1, BEX3, BICD1, BIRC6, BLTP1, BOD1L1, BPTF, BRAF, BRD10, BRWD1, BTAF1, BTBD9, BTRC, C11orf58, CADM2, CALM1, CALM2, CAMSAP2, CAMTA1, CASK, CCDC66, CCDC88A, CCDC91,
CCNI, CCNT2, CCSER1, CDC27, CDC42, CDK13, CDKAL1, CELF1, CELF2, CEP170, CEP350, CEP85L, CERT1, CHCHD3, CHD2, CHD6, CHD9, CIRBP, CKB, CLASP1, CLASP2, CLK1, CLOCK, CLTC, CLU,
COA1, COG5, COP1, COPA, CPE, CPEB4, CRADD, CREBBP, CSMD1, CSNK1A1, CTNNA2, CTTN, CUL3, CUL5, CWC27, CYRIB, DCAF5, DCLK1, DCLK2, DENND1A, DENND1B, DENND4A, DENND5A, DENND5B, DGKE,
DGKI, DHX15, DICER1, DIP2A, DLG2, DMD, DMTF1, DMXL1, DNAAF9, DNAJB6, DNM3, DOP1A, DPYSL2, DST, DYM, DYNC1H1, DYNC2I1, DYRK1A, ECPAS, EGFR, EHBP1, EHMT1, EIF4A2, EIF4G3, ELAPOR2,
ELP4, ENAH, ENTPD1-AS1, EPC1, EPC2, ERBIN, ERC1, ERP44, ETNK1, EXOC1, EXOC2, EXOC4, EXT1, FAF1, FAM135A, FAM13B, FAM185A, FAR1, FARS2, FBXL17, FBXL20, FBXL5, FBXO11, FBXW11, FBXW7,
FER, FGF12, FHIT, FIP1L1, FMNL2, FNBP1, FNBP4, FNDC3A, FNIP1, FOCAD, FOXJ3, FOXO3, FRY, FTL, FTO, FUBP1, FUS, FUT8, FXR1, FYN, GALK2, GAPDH, GATAD1, GCC2, GFOD1,
GIGYF2, GLCCI1, GLG1, GLS, GMDS, GOLGA4, GOLGB1, GPATCH2L, GPATCH8, GPBP1, GPHN, GPM6A, GSK3B, GUSBP1, HBP1, HDAC8, HDGFL3, HECTD4, HELZ, HERC1, HERC2, HERC4, HIVEP2, HLCS, HMBOX1,
HNRNPA2B1, HNRNPA3, HNRNPC, HNRNPD, HNRNPDL, HNRNPH1, HNRNPU, HOOK3, HP1BP3, HSD17B12, HSD17B4, HSP90AB1, HSPH1, ICA1, IDS, IFNAR1, IMMP2L, INO80D, INSR, INVS, ITFG1, ITM2B, ITSN1, JAK2, JPX,
KANSL1, KANSL1L, KCNIP4, KDM2A, KDM4C, KHDRBS2, KIAA0319L, KIDINS220, KIF1B, KIFAP3, KLC1, KLHL24, KMT2A, KMT2C, KMT2E, KMT5B, LARGE1, LARP4B, LCOR, LDLRAD4, LEMD3, LIMCH1, LINC-PINT, LINGO1, LMBRD1,
LOC100133091, LOC100506990, LOC102724356, LOC105376066, LOC105377866, LOC728730, LPGAT1, LRBA, LRCH3, LRP6, LRRC37A3, LRRFIP1, LRRFIP2, LUC7L3, LYST, MAGI1, MAGI2, MAN1A2, MAP1B, MAP2, MAP2K4, MAP2K5, MAP3K7, MAP4K3, MAP4K4,
MAP4K5, MAPK1, MAPK8, MARCHF6, MARK3, MAST4, MATR3, MBTD1, MCPH1, MCTP1, MDM4, MED13, MED13L, MEG3, MEMO1, METTL15, MGST3, MIB1, MICU1, MIR29B2CHG, MIR3936HG, MKLN1, MLLT10, MLLT3, MNAT1,
MON2, MORF4L1, MPDZ, MRTFA, MSH3, MSRA, MTDH, MTSS1, MYCBP2, MYO6, MYO9A, N4BP2L2, NALF1, NAV2, NBAS, NBEA, NCALD, NCKAP1, NCOA2, NCOA7, NCOR1, NDFIP1, NDUFS4, NEMF, NF1,
NFAT5, NFKB1, NIPBL, NOVA1, NPDC1, NPTN, NRDC, NRF1, NRXN3, NSD1, NSD3, NSMCE2, NT5C2, NUCKS1, OAZ1, OCIAD1, OGA, OGT, OPHN1, OSBPL8, OSBPL9, OXR1, PACS1, PAFAH1B1, PAN3,
PAPOLA, PAXBP1, PBRM1, PBX1, PCDH9, PCGF5, PCM1, PCMTD1, PCNX1, PDE3B, PDS5A, PDS5B, PEBP1, PHACTR1, PHACTR4, PHC3, PHF14, PHF20L1, PHF21A, PHIP, PHKB, PIAS2, PIBF1, PIK3C3, PJA2,
PKD2, PKN2, PKP4, PLCB1, PLEKHA1, PLPPR4, PNISR, POGZ, POLK, POU2F1, PPA2, PPP1CB, PPP1R12B, PPP1R13B, PPP2CB, PPP3CA, PPP3R1, PPP4R1, PPP6R3, PRDM2, PRKACB, PRKCA, PRKCE, PRKN, PRNP,
PRRC2C, PSAP, PSMA3-AS1, PSME4, PSPC1, PTBP2, PTEN, PTK2, PTPN2, PTPRD, PUM2, QTMAN, R3HDM1, R3HDM2, RAB2A, RAB3GAP1, RAB3GAP2, RABEP1, RABGAP1, RABGAP1L, RALGAPA2, RALGAPB, RAP1GDS1, RAPGEF4, RAPGEF6,
RASA1, RASA2, RASAL2, RB1CC1, RBFOX2, RBL2, RBM25, RBM26, RBM33, RBM39, RBM5, RBM6, RBPJ, REEP5, RELCH, RERE, REV3L, RFX3, RFX7, RIC1, RIC8B, RICTOR, RIMS2, RLF, RNF38,
ROCK1, ROCK2, RORA, RPL14, RPL15, RPL28, RPL29, RPL32, RPRD1A, RPS6KA2, RPS6KA3, RPS6KC1, RSF1, RSRP1, RTN1, RTN3, RTN4, RUFY3, RUSC2, SAMD12, SAMD4A, SARAF, SBF2, SCAF8, SCAMP1,
SCAPER, SCFD1, SCMH1, SCN2A, SDCCAG8, SEC24B, SEC63, SECISBP2L, SENP6, SENP7, SEPTIN11, SEPTIN2, SEPTIN7, SERINC1, SESTD1, SETD2, SETD5, SFPQ, SHOC2, SHPRH, SIK2, SIK3, SIPA1L1, SKIC3, SLC12A6,
SLC26A3, SLC44A1, SMA4, SMAP1, SMARCA2, SMCHD1, SMG1, SMYD3, SNAP25, SND1, SNX13, SNX14, SON, SORBS1, SOS2, SPAG9, SPEN, SPIDR, SPRED2, SPTAN1, SRPK2, SRRM2, SRSF11, SRSF5, SSBP2,
SSH2, STAG1, STAU2, STK39, STOX2, STRN3, STXBP1, STXBP5, SUN1, SUPT3H, SYT1, TAB2, TAF15, TANC2, TAOK1, TASOR2, TAX1BP1, TBC1D5, TBCK, TBL1XR1, TDRD3, TENT2, THOC2, THRB, TIA1,
TLE5, TLK1, TMEM131, TMEM245, TNKS, TNKS2, TNPO1, TNRC6A, TNRC6B, TPTE2P5, TRA2A, TRAF3IP2-AS1, TRAK1, TRAPPC9, TRIM33, TRIM44, TRIP12, TRPC1, TRPM7, TTBK2, TTC14, TTC17, TTC3, TTLL5, TUBA1B,
TUG1, TULP4, TUT4, U2SURP, UBE2D3, UBE2E2, UBE2H, UBE2W, UBL3, UBR1, UBR2, UBR3, UBR5, UHRF2, UPF3A, URI1, USP15, USP33, USP34, USP47, USP9X, UVRAG, VAPA, VEZT, VPS13A,
VPS13B, VPS13C, VPS13D, VPS35, VTI1A, VWA8, WAC, WDFY3, WDPCP, WDR20, WDR26, WDR7, WDR70, WNK1, WSB1, WWOX, XKR6, XPO1, XRCC5, XRN1, YTHDC1, YTHDC2, YWHAB, YWHAE, ZBTB38,
ZC3H11A, ZC3H12B, ZCCHC7, ZDHHC20, ZDHHC21, ZEB2, ZFAND3, ZFYVE16, ZFYVE28, ZMYM2, ZMYM4, ZMYND11, ZNF148, ZNF207, ZNF280D, ZNF292, ZNF385B, ZNF518A, ZNF532, ZNF609, ZNF638, ZNF644, ZNF704, ZNF782, ZRANB2,
ZSWIM5, ZSWIM6, ZZZ3

Gene set: Human Endo L2-5 NOSTRIN SRGN
